GO term: inner acrosomal membrane
Species: Canis lupus familiaris
Database: Gene Ontology annotations
Description: The acrosomal membrane region that underlies the acrosomal vesicle and is located toward the sperm nucleus. This region is responsible for molecular interactions allowing the sperm to penetrate the zona pellucida and fuses with the egg plasma membrane.
Identifier: GO:0002079
Parent terms: is a cytoplasmic vesicle membrane; part of acrosomal membrane
Aspect: cellular component
Evidence codes: IBA biological aspect of ancestor; IEA electronic annotation

Genes annotated directly (4):
- TMEM190 (transmembrane protein 190): is active in, IBA | located in, IEA
- LOC102156626 (membrane cofactor protein-like): located in, IEA
- SPACA4 (sperm acrosome associated 4): located in, IEA
- EQTN (equatorin): is active in, IBA | located in, IEA
